# DACOR1 (DNMT1-associated colon cancer repressed lncRNA 1)

Organism: Homo sapiens
Source: LncTarD

Negatively regulated targets (1):
- CBS (cystathionine beta-synthase): Colon cancer, DNA methylation, cell growth(-); PMID 26307088
